inward rectifier potassium channel inhibitor activity
Mus musculus, Gene Ontology annotations

Binds to and stops, prevents, or reduces the activity of an inwardly rectifying potassium channel.

Identifier: GO:0070320
Parent terms: is a potassium channel inhibitor activity
Aspect: molecular function
Evidence codes: IEA electronic annotation; ISO sequence orthology

Genes annotated directly (1):
- Cav1 (caveolin 1, caveolae protein): enables, IEA; ISO
